mitochondrial transmembrane transport (GO:1990542)
Caenorhabditis elegans, WormEnrichr library Coexpression Predicted GO Biological Process 2018

Set type: genes predicted for the term from their co-expression with genes already linked to it

Genes (180):
agt-1, apc-11, arch-1, arl-5, arv-1, arx-5, arx-7, asg-1, B0336.13, blos-1, blos-4, bud-31, C01A2.4, C01G10.7, C07H6.2, C14B9.10, C43E11.9, C47G2.3, cni-1, coq-3, cox-17, cox-5A, cox-6A, cox-7C, cpf-2,
csc-1, csn-5, cuc-1, cup-2, cutc-1, cyn-10, dad-1, ddp-1, dhfr-1, did-2, djr-1.1, dnj-21, dnj-9, dph-3, dpm-3, dpy-30, eif-6, emc-6, emg-1, emr-1, F25G6.8, F26D11.1, F29A7.6, F32D8.13, F35H10.5,
F37F2.2, F44E2.6, F45H10.2, F49C12.11, F53A3.7, F53E10.6, F56B3.11, fis-2, fkb-2, frg-1, frh-1, his-74, hsb-1, immp-1, immp-2, JC8.4, lcmt-1, lgg-3, lin-52, lin-8, lmtr-2, lsm-1, lsm-4, lsm-5, lsm-6,
lsm-7, M02B7.2, M106.7, mai-2, mals-1, mdt-10, mrpl-13, mrpl-20, mrpl-23, mrpl-55, mrps-12, mrps-16, mrps-18A, mrps-21, mrps-24, mutd-1, mxl-1, mxl-2, ndab-1, ndua-7, ndub-3, nduf-6, nduv-2, ndx-4, nol-16,
nxt-1, pas-6, pbs-4, pfd-1, phip-1, pmlr-1, popl-4, pqn-68, prdx-6, prel-1, psf-2, ptps-1, R02D3.8, R07E4.3, R12E2.13, rab-6.1, rbx-1, rer-1, rfk-1, rnf-113, rnf-5, rnh-1.0, romo-1, rpb-9, rpc-11,
rpl-29, rpl-34, rpl-38, rps-21, rps-27, rsp-5, sdhd-1, sec-61.B, serp-1.2, set-29, sftb-6, snr-3, snr-5, snr-6, snu-13, sod-1, spcs-2, T03F1.12, T13F2.2, T27E9.2, tac-1, taf-13, tat-4, tin-10, tin-13,
tin-9.1, tmed-1, tomm-20, tomm-7, tppp-1, trpp-5, trx-4, ubc-14, ubc-16, ubl-5, utp-11, vps-2, vps-28, W04C9.2, W09G3.8, Y116A8C.30, Y22D7AL.10, Y37D8A.25, Y39B6A.3, Y39B6A.34, Y48A6B.3, Y53F4B.14, Y54G11A.9, Y57A10A.29, Y57E12AL.6,
Y57G11C.33, Y74C10AL.2, ZK512.4, ZK973.9, znf-593
